# STAT family protein binding

Organism: Dictyostelium discoideum
Source: Gene Ontology annotations
Aspect: molecular function
Evidence codes: IPI physical interaction

Binding to a member of the signal transducers and activators of transcription (STAT) protein family. STATs are, as the name indicates, both signal transducers and transcription factors. STATs are activated by cytokines and some growth factors and thus control important biological processes including cell growth, cell differentiation, apoptosis and immune responses.

Genes annotated directly (2):
- drkA (DRK subfamily protein kinase): enables, IPI with dstA PMID:31002205
- splB (protein kinase, TKL group): enables, IPI with dstC PMID:22699506

Identifier: GO:0097677
Synonyms: signal transducers and activators of transcription family protein binding
Parent terms: is a RNA polymerase II-specific DNA-binding transcription factor binding
